Organism: Mus musculus (genes given as human orthologs)
Source: Harmonizome dataset MPO Gene-Phenotype Associations
Set type: phenotype
Association: gene-phenotype associations from phenotyping studies of knockout mice
Measurement: association by various assays depending on phenotype

Genes (13):
FGFR1, EPB41L5, NKX2-5, RASA1, GNA13, YAP1, ARAP3, PRKAR1A, TGFBR1, TGFB1, FURIN, HAND1, TMOD1

Gene set: excessive folding of visceral yolk sac
the appearance of wrinkles or folds on the surface of the visceral yolk sac (Mammalian Phenotype Ontology, MP_0011205)
Link: http://www.informatics.jax.org/searches/Phat.cgi?id=MP:0011205
